Relations of Homo sapiens PRDX6 in curated interaction databases, through Pathway Commons

PRDX6 interacts with AAR2 (BioGRID) [PMID 28515276]; ABHD11 (BioGRID) [PMID 31536960]; ACE2 (BioGRID) [PMID 34709727]; ACO2 (BioGRID) [PMID 31536960]; ACOT7 (BioGRID) [PMID 35008187]; ACTC1 (BioGRID) [PMID 30890647]; AGR2 (BioGRID) [PMID 30575818, 31436131]; AHSA1 (BioGRID) [PMID 26693507]; AKR1B1 (BioGRID) [PMID 26344197]; ALDH7A1 (BioGRID) [PMID 35831314]; ANXA1 (BioGRID) [PMID 31536960]; APEX1 (BioGRID) [PMID 19188445, 28986522]; ARCN1 (BioGRID) [PMID 31536960]; ARFGAP3 (IntAct) [PMID 32814053]; ASB12 (BioGRID) [PMID 24337577]; ASB3 (BioGRID) [PMID 24337577]; ASS1 (BioGRID) [PMID 26344197, 35831314]; ASXL1 (BioGRID) [PMID 36180891]; ASXL2 (BioGRID) [PMID 36180891]; ASXL3 (BioGRID) [PMID 36180891]; ATP1A1 (BioGRID) [PMID 35681168]; ATP6V1A (BioGRID) [PMID 22939629]; BAG1 (BioGRID) [PMID 34428256]; BAP1 (BioGRID) [PMID 35446349]; BCAR1 (IntAct) [PMID 28007913].
PRDX6 interacts with BCL6 (BioGRID) [PMID 35008187]; BIRC3 (BioGRID) [PMID 30948266]; BRD4 (BioGRID) [PMID 32416067]; C11orf54 (BioGRID) [PMID 26344197]; C11orf58 (BioGRID) [PMID 22939629]; CAPG (BioGRID) [PMID 26344197]; CASP10 (BioGRID) [PMID 20829884]; CASP8 (BioGRID) [PMID 20829884]; CCNF (BioGRID) [PMID 36114006]; CD2AP (BioGRID) [PMID 26344197]; CDH1 (BioGRID) [PMID 25468996]; CDK2 (BioGRID) [PMID 21319273, 36736316]; CDK7 (BioGRID) [PMID 36042349]; CDKL3 (IntAct/BioGRID) [PMID 32707033]; CEP63 (IntAct) [PMID 35709258]; CFTR (IntAct/BioGRID) [PMID 26618866, 29924966, 31324722, 36012204]; CHMP4C (BioGRID) [PMID 31586073]; CIC (BioGRID) [PMID 29844126]; CIT (BioGRID) [PMID 31586073]; CLIC1 (BioGRID) [PMID 31536960]; CLIC4 (BioGRID) [PMID 31536960]; COA7 (BioGRID) [PMID 31536960]; COLEC10 (HPRD) [PMID 16236267]; COX15 (IntAct/BioGRID) [PMID 29128334]; COX4I1 (BioGRID) [PMID 31536960].
PRDX6 interacts with CRYZ (BioGRID) [PMID 31536960]; CTBP1 (IntAct) [PMID 31041561]; CTBP2 (BioGRID) [PMID 30585266]; CUL1 (IntAct/BioGRID) [PMID 21145461]; CUL3 (BioGRID) [PMID 35563538]; CUL4A (BioGRID) [PMID 30945288]; CUL7 (BioGRID) [PMID 24711643]; DDRGK1 (BioGRID) [PMID 32807901]; DLD (IntAct/BioGRID) [PMID 29128334]; DNM1L (IntAct/BioGRID) [PMID 29128334]; DUSP13A (BioGRID) [PMID 27432908]; DUSP13B (BioGRID) [PMID 27432908]; DUSP4 (BioGRID) [PMID 27432908]; DYRK2 (IntAct) [PMID 32707033]; E2F4 (BioGRID) [PMID 35253629]; ECI1 (BioGRID) [PMID 26344197]; EFTUD2 (BioGRID) [PMID 28515276]; EMC1 (BioGRID) [PMID 27342126]; EMC4 (BioGRID) [PMID 27342126]; ENO1 (BioGRID) [PMID 31536960]; ENOPH1 (BioGRID) [PMID 26344197]; ESR1 (BioGRID) [PMID 23403292]; ESR2 (BioGRID) [PMID 29509190]; EZH2 (BioGRID) [PMID 36517590]; FBP1 (BioGRID) [PMID 32041737].
PRDX6 interacts with FDX1 (BioGRID) [PMID 31536960]; FDX2 (BioGRID) [PMID 31536960]; FN1 (IntAct/BioGRID) [PMID 19738201]; FOLR1 (BioGRID) [PMID 34185411]; FOXO1 (BioGRID) [PMID 36964488]; FURIN (BioGRID) [PMID 34709727]; FXN (BioGRID) [PMID 31536960]; G3BP1 (BioGRID) [PMID 26777405]; GABARAPL1 (IntAct) [PMID 20562859]; GABARAPL2 (IntAct) [PMID 20562859]; GATD3 (BioGRID) [PMID 31536960]; GCSH (BioGRID) [PMID 31536960]; GLO1 (BioGRID) [PMID 26344197]; GLRX5 (BioGRID) [PMID 31536960]; GPI (BioGRID) [PMID 26344197, 31536960]; GPX4 (BioGRID) [PMID 21988832, 26344197]; GRHPR (BioGRID) [PMID 26344197, 31536960]; GSTO1 (BioGRID) [PMID 26344197]; GSTP1 (IntAct/BioGRID) [PMID 16401067, 23164639, 31536960]; GSTZ1 (BioGRID) [PMID 26344197]; GUK1 (BioGRID) [PMID 31536960]; H2AX (IntAct/BioGRID) [PMID 20000738]; HDAC5 (BioGRID) [PMID 21081666]; HDAC6 (BioGRID) [PMID 35676659]; HINT1 (BioGRID) [PMID 26344197].
PRDX6 interacts with HINT2 (BioGRID) [PMID 31536960]; HNF4G (BIND/BioGRID/HPRD) [PMID 15604093]; HNRNPL (BioGRID) [PMID 28611215]; HSD17B10 (IntAct/BioGRID) [PMID 29128334]; HSPA1A (BioGRID) [PMID 32687490]; HSPA1B (BioGRID) [PMID 32687490]; HSPA7 (BioGRID) [PMID 32687490]; HSPA8 (BioGRID) [PMID 25864199, 32687490]; HSPB1 (BioGRID) [PMID 26344197]; HUWE1 (BioGRID) [PMID 25147182]; IDH2 (BioGRID) [PMID 31536960]; IL32 (BIND) [PMID 15604093]; INS (BioGRID) [PMID 32457219]; ISG15 (BioGRID) [PMID 16815975, 35831314]; ITGA4 (BioGRID) [PMID 22623428]; JUN (IntAct) [PMID 25609649]; KAT6A (BioGRID) [PMID 36180891]; KATNIP (IntAct) [PMID 26714646]; KIF14 (BioGRID) [PMID 31586073]; KIF23 (BioGRID) [PMID 31586073]; LACTB2 (BioGRID) [PMID 31536960]; LAP3 (BioGRID) [PMID 31536960]; LDHA (BioGRID) [PMID 35831314]; LGALS9 (BioGRID) [PMID 31995728]; LMNA (BioGRID) [PMID 35271311].
PRDX6 interacts with LRRK2 (IntAct) [PMID 31046837]; LYPLA1 (BioGRID) [PMID 26344197]; MAP1LC3A (IntAct) [PMID 20562859]; MAP2K1 (BioGRID) [PMID 27684187]; MAP3K7 (IntAct/BioGRID) [PMID 32707033]; MAPK1 (BioGRID) [PMID 19140803]; MAPK13 (IntAct) [PMID 19135240]; MAPT (IntAct/BioGRID) [PMID 32812023, 35063084, 36634849]; MARCHF6 (BioGRID) [PMID 32614325]; MDH1 (BioGRID) [PMID 22939629]; MTPN (BioGRID) [PMID 31536960]; MYC (BioGRID) [PMID 35013218, 36424410]; MYCN (BioGRID) [PMID 35013218]; MYLK (IntAct/BioGRID) [PMID 32707033]; MYLK4 (IntAct/BioGRID) [PMID 32707033]; NAA40 (BioGRID) [PMID 33916271]; NCF2 (BioGRID/HPRD) [PMID 12121978]; NDUFAB1 (BioGRID) [PMID 31536960]; NEK7 (IntAct/BioGRID) [PMID 32707033]; NENF (BioGRID) [PMID 31536960]; NHLRC2 (BioGRID) [PMID 31594818]; NIT2 (BioGRID) [PMID 22939629]; NME1 (IntAct/BioGRID) [PMID 31980649]; NPM1 (BioGRID) [PMID 15604093, 23402259]; NQO1 (BioGRID) [PMID 35831314].
PRDX6 interacts with NR2C2 (BioGRID) [PMID 30463901]; NR4A1 (BioGRID) [PMID 21988832]; NTRK1 (BioGRID) [PMID 25921289]; NUDCD2 (BioGRID) [PMID 32665550]; ORM2 (BioGRID) [PMID 21988832]; OTUB1 (IntAct) [PMID 26752685]; OXCT1 (BioGRID) [PMID 26344197]; PAGE4 (BioGRID) [PMID 32698014]; PARK7 (IntAct/BioGRID) [PMID 29128334, 31536960]; PARP1 (BioGRID) [PMID 35013556]; PAXIP1 (BioGRID) [PMID 22990118]; PCDH7 (BioGRID) [PMID 36762613]; PCNA (IntAct/BioGRID) [PMID 20849852, 26030842]; PDP1 (BioGRID) [PMID 31536960]; PEDS1 (BioGRID) [PMID 22939629]; PFAS (BioGRID) [PMID 22939629]; PGLS (BioGRID) [PMID 31536960]; PGM1 (BioGRID) [PMID 26344197, 31536960]; PHB1 (BioGRID) [PMID 27025967]; PHOSPHO1 (IntAct/BioGRID) [PMID 28330616]; PIH1D1 (BioGRID) [PMID 28515276]; PINK1 (BioGRID) [PMID 31300519]; PITRM1 (BioGRID) [PMID 22939629]; PKM (BioGRID) [PMID 22939629]; PLEKHA4 (BioGRID) [PMID 31091453].
PRDX6 interacts with PMAIP1 (BioGRID) [PMID 32913203]; PML (BioGRID) [PMID 15604093]; PMPCA (BioGRID) [PMID 31536960]; PPARD (BIND/BioGRID/HPRD) [PMID 15604093]; PPTC7 (IntAct/BioGRID) [PMID 28330616]; PRDX1 (BioGRID) [PMID 22939629]; PRDX2 (BioGRID) [PMID 22939629, 26344197, 31536960]; PRDX5 (BioGRID) [PMID 22939629, 26344197]; PRKCZ (IntAct/BioGRID) [PMID 32707033]; PRKD2 (IntAct/BioGRID) [PMID 32707033]; PRKN (BioGRID) [PMID 32929329, 35256949]; PRPF8 (BioGRID) [PMID 28515276]; PSMD8 (IntAct/BioGRID) [PMID 32296183]; PTGR1 (BioGRID) [PMID 26344197]; PTRHD1 (BioGRID) [PMID 31536960]; RAB4A (BioGRID) [PMID 37232246]; RAD52 (IntAct) [PMID 19338310]; RAF1 (BioGRID) [PMID 36244648]; RANGAP1 (BioGRID) [PMID 22939629]; RARA (BIND/BioGRID/HPRD) [PMID 15604093, 23402259]; RCAN3 (BioGRID) [PMID 33961781]; RDX (BioGRID) [PMID 22939629]; RECQL4 (BioGRID) [PMID 29229926]; RHOA (BioGRID) [PMID 22939629]; RICTOR (BioGRID) [PMID 35973513].
PRDX6 interacts with RIN3 (IntAct/BioGRID) [PMID 32552912]; RIPK4 (IntAct/BioGRID) [PMID 32707033]; RYBP (IntAct) [PMID 34316702]; S100A9 (IntAct) [PMID 28152021]; SCPEP1 (BioGRID) [PMID 26344197]; SDHB (BioGRID) [PMID 26344197]; SERPINA5 (IntAct) [PMID 24388360]; SERPINB5 (BioGRID) [PMID 26344197]; SFTPA1 (BioGRID) [PMID 16330552]; SGK3 (IntAct/BioGRID) [PMID 32707033]; SNAI1 (BioGRID) [PMID 29331416]; SOAT1 (IntAct/BioGRID) [PMID 29128334]; SOD1 (IntAct/BioGRID) [PMID 29128334, 31536960]; SOX2 (BioGRID) [PMID 34732716]; SPR (BioGRID) [PMID 26344197]; SSU72 (BioGRID) [PMID 22939629]; STAU1 (BioGRID) [PMID 23125841, 36232890]; STH (BioGRID) [PMID 16186110]; STIP1 (BioGRID) [PMID 33239621]; SUCLG2 (BioGRID) [PMID 22939629]; SUMO2 (BioGRID) [PMID 32786267]; TAGLN2 (BioGRID) [PMID 35831314]; TBCA (BioGRID) [PMID 31536960]; TENT5C (BioGRID) [PMID 32963011]; TERF1 (IntAct/BioGRID) [PMID 21044950].
PRDX6 interacts with TERF2IP (IntAct/BioGRID) [PMID 21044950]; TFCP2 (BioGRID) [PMID 31501420]; TIFAB (IntAct) [PMID 32101751]; TIMM9 (BioGRID) [PMID 22939629]; TMED10 (BioGRID) [PMID 22939629]; TP53 (BIND/BioGRID) [PMID 16025114, 32807901]; TPI1 (BioGRID) [PMID 22939629, 31536960]; TRAF6 (BioGRID) [PMID 36346305]; TRIM14 (BioGRID) [PMID 29053956]; TRIM25 (IntAct) [PMID 22810585]; TRIM67 (BioGRID) [PMID 36215168]; TXNL1 (BioGRID) [PMID 31536960]; UBC (BioGRID) [PMID 27182664]; UBE2M (BioGRID) [PMID 28581483]; UBE2O (BioGRID) [PMID 36273042]; UCHL1 (BioGRID) [PMID 31536960]; UCHL5 (BioGRID) [PMID 21800051]; UFL1 (BioGRID) [PMID 32807901]; VCAM1 (IntAct/BioGRID) [PMID 19738201, 22623428]; VDAC1 (IntAct/BioGRID) [PMID 29128334]; VIRMA (BioGRID) [PMID 29507755]; WDR1 (BioGRID) [PMID 26344197]; WDR5 (BioGRID) [PMID 33022573]; YAP1 (BioGRID) [PMID 25796446, 31501420]; YWHAE (IntAct/BioGRID) [PMID 21346153].
PRDX6 interacts with ZNF598 (BioGRID) [PMID 28685749]; ZRANB1 (BioGRID) [PMID 35944360].